Organism: Caenorhabditis elegans
Source: WormCat

Genes (16):
ada-2, pcaf-1, mys-1, mys-4, cbp-1, Y49E10.27, cbp-2, C49F5.5, Y17G9B.8, C29F9.6, lsy-12, hat-1, mys-2, cbp-3, ZK1010.10, C29F9.5

Category: Transcription: chromatin modification: acetyltransferase
